Gene list: Liver Carcinoma
Species: Homo sapiens
Database: Enrichr library GeDiPNet 2023
Set type: genes associated with a disease
Resource: http://gedipnet.bicnirrh.res.in/

Genes (581):
INS-IGF2, TTK, SF3B2, IQGAP2, IGF2R, TRIM24, FGFR1, TERT, VIPR1, UROD, RSPO3, PHLDA1, COX7B2, SLC2A1, PDGFB, COPS5, A2M, STAB2, DNASE1L3, HAO2, CYP39A1, GABRD, PNPT1, CEBPB, ANXA4,
NNMT, CENPU, PTEN, MLH1, CCBE1, SAMM50, KMT2A, TNF, PITPNM3, ACE, MIR539, TFPI2, CD276, IRS1, IGFALS, CDK1, NLRC3, MMP2, GPM6A, ARHGAP11A, HLA-A, KIF2C, E2F8, FOXM1, ZDHHC2,
ATP5PD, UHRF1, TEDC2, TALDO1, ABCB11, MTUS1, ENO1, PDK4, HOXA10, IL12RB1, LRRC1, CYP1A1, LETM1, DEPDC1B, KIF15, CSPG4, SOCS2, TP53, RNF157, HLA-DQA2, CXCL12, CA2, BCL2L1, MIR122, GAPDH,
IL1RN, EGF, CEP131, PYCARD, CYP21A2, EPS8L3, E2F1, GJB1, TRAIP, AKR1C2, MT1A, HSD3B2, PZP, SLC25A13, TATDN1, ECT2, TTC36, PPARG, HOXD9, SLC37A4, HLA-DPA1, ZWINT, ADH4, SCD, COMT,
PNPLA3, IGF2BP1, ETFA, NR1H2, MT1E, TMEM70, SKA1, ACKR5, RPS20, PLK1, PCK1, TGFBR2, ARID1B, CETP, JAG1, GNAS, ABCB4, BRAF, MIR520B, TNFSF15, C2, BCO2, CNOT9, KIF1B, TNPO3,
RXRA, LINC00221, FATE1, SPIB, CRHBP, DTL, ADRA2B, CENPA, ACO2, MMP9, CDC25C, MTBP, CDC20, AXIN2, RARA, GMNN, GHR, SF3B1, MAGEA6, LCAT, CPEB3, CNDP1, CDKN2A, GPC3, AHCY,
DCAF4L2, FCN3, EAF2, EGFR, XAGE1B, VCAM1, SKA3, SRPX, FAM180A, HLA-DQA1, GLUL, SLC22A10, TRIP13, CDCA3, CSMD1, PYGL, DNAJC6, ZIC2, ACTB, EZH2, NME1, ACOX1, MRO, CDC45, CLEC4G,
CBR1, AKR1B10, SKP2, RUNX3, HGFAC, ANLN, STAT4, NFE2L2, MYC, LPA, EPHX1, AURKB, MCM10, TIMD4, KIFC1, MSH5, FBXL18, PARK7, HMMR, PCLAF, BUB1B, BUB1, ARID2, CP, SLC26A6,
SACK1D, PTH1R, MAD2L1, SSX1, PTK2, APC, F2, UBE2C, CASP8, GBA3, RUMY2, MVK, CENPM, KIF18B, TPX2, PPP1R1A, UROC1, FASLG, ANGPTL6, BIRC5, CDK14, CNTNAP4, APLN, SLIT2, CDT1,
DCN, NR1H4, KBTBD11, ATM, PMS1, MAGEA3, CKAP2L, TYMS, CLEC4M, FAN1, KIF18A, ADD1, TJP2, ECM1, HLA-DPA2, MKI67, FLVCR1, MICA, ASPG, EPO, IDH1, SFRP1, VSIG4, NFKBIA, CREBBP,
MST1, FAS, KCNN2, CCNB1, CAP2, COLEC10, TH, HOTAIR, CD274, POU2AF1, BTG2, TGM3, HTATIP2, HFE, UMPS, PRKCD, FGF4, YTHDF2, TST, CYP4A11, CDKN3, ADAMTS13, HSPB1, TCIM, TRIM31,
MMEL1, FANCD2, GSTM1, MAGEC2, ZIC5, RRM2, NUF2, RASGRP1, RAC1, DPYD, CRP, KIF20A, THEM4, FGF3, H19, CDCA8, HSPA9, RPS6, IGBP1, CCR1, HNF1A, RCAN1, PKP1, CCL14, SOD2,
ACSL4, OLFML2A, HOXA13, GDF15, C9, DEPDC5, IGF1, MICD, SERPINA4, PITX1, FAM111B, FCN2, TROAP, AADAT, KIF14, PMS2, NEK2, IRS2, DIRAS3, IQGAP1, HJURP, LRAT, NUSAP1, MCM2, APEX1,
HHIP, HMBS, DLGAP5, TGFB1, CYP2E1, EPCAM, ZFP36, FBP1, FGF19, FABP5, TSC1, MARCO, TCF4, MYBL2, LYVE1, TICRR, MAGEA1, HERC5, PCDH9, CLEC1B, COL15A1, BMPR1A, GPR35, CCNF, CENPE,
CYP2B6, RACGAP1, ASPM, CDK4, CDKN1B, MFSD2A, CXCL14, CEBPD, NKILA, CD5L, CCN1, UBD, MIR615, SPRTN, MED1, ESR1, TGFA, FOSB, MOGAT2, CDCA2, FST, JUN, SREBF1, PAMR1, UCHL1,
CXCL8, IQGAP3, HPSE, SCAP, CD163, EIF3H, CYP2C8, FASN, CD34, PPP4R3C, GYS2, GLI1, ISG15, MT2A, SHH, PRDX6, HGF, CYP1A2, KMT2B, KIF4A, SLC22A1, NRAS, ITIH3, F5, EGR2,
LIFR, DEPDC1, EHD3, KIF23, GRIK1, CCNA1, RAD54L, PGD, INMT, IGF1R, OIT3, AR, RPS6KA3, YAP1, MBTPS1, EXO1, SREBF2, ME1, NR0B2, NCAPH, TK1, FOS, ERP29, HMGCR, CMTR2,
APOA1, CENPW, IRF2, RND3, APOF, IGF2, APCS, CLTRN, PIK3CA, DIPK2B, PTGS2, KRAS, PDGFRL, SOCS3, PDIA3, IFNA1, RRM1, MT1F, EGR1, WDR62, SPC25, ARHGEF39, WDR76, RTP3, PKMYT1,
CENPF, ZNF23, JDP2, ORC1, ATG7, MAT1A, ROBO1, KIF11, TONSL, MLH3, TOP2A, PRDX1, ZIC4, PGK1, HAMP, PLVAP, CCNE1, IL12A, PBK, INPP4B, MSH6, CYLD, HRAS, PKM, FDFT1,
ASF1B, PRDX2, FAH, CTNNB1, NOTCH3, ADAMTS1, SERPINA1, GPR158, MET, PRC1, IL6, STMN1, LILRB5, SFN, TCF19, AXIN1, HMGB2, CDC6, AURKA, PLXDC1, CDH13, CASP10, TACC3, TLL1, ADRA1A,
OSMR, FANCI, BMP2, PLAC8, CELSR3, GTSE1, LRRC59, TSC2, CYP17A1, ESM1, UBE2E2, GINS1, NDC80, ABCB1, CSRNP1, MLXIPL, HSPA5, CTSD, IDH2, CCL3, CEP55, SLC2A2, MPO, CDKN2C, CCNB2,
BID, MTOR, IL1RAP, GNAO1, ADGRG7, IGF2BP3, GNMT, CEBPA, JAK2, HLA-DPB1, CCND1, CHAF1B, MELK, ACACA, DBH, ACLY, MSH2, OLFML2B, VASN, HLA-DQB1, MECP2, G6PC1, MIR885, DLC1, CDCA5,
STAT1, NAT2, PHB1, TSLP, TNFSF10, SEMA4A, PTTG1, GDF2, TLR4, AFP, IRF5, BMPER, ARID1A, MAPT, SLC25A47, C14orf180, HLA-DQB2, TAGLN2, RB1, CFP, NEIL3, UBE2T, KDM8, THY1, NCAPG,
USP2, KMT2C, SLC5A5, MBTPS2, GNAZ, GSTP1
